Organism: Xenopus tropicalis
Source: Gene Ontology annotations
Aspect: molecular function
Evidence codes: IBA biological aspect of ancestor; IEA electronic annotation

Genes annotated directly (4):
- LOC101732933: contributes to, IBA
- chrna1.2 (cholinergic receptor, nicotinic, alpha 1 (muscle), gene 2): enables, IEA
- chrna3l (cholinergic receptor, nicotinic alpha 3 like): enables, IEA
- chrna2 (cholinergic receptor, nicotinic alpha 2): enables, IEA

Genes annotated directly: enables, IEA | contributes to, IBA (15):
- chrnb2 (cholinergic receptor nicotinic beta 2 subunit)
- LOC100487782 (neuronal acetylcholine receptor subunit alpha-7)
- chrnd (cholinergic receptor, nicotinic delta)
- chrna1 (cholinergic receptor, nicotinic alpha 1)
- chrna9 (cholinergic receptor, nicotinic alpha 9)
- chrna6 (cholinergic receptor, nicotinic alpha 6)
- chrna7 (cholinergic receptor, nicotinic alpha 7)
- chrng (cholinergic receptor, nicotinic gamma)
- chrna10 (cholinergic receptor nicotinic alpha 10 subunit)
- chrna5 (cholinergic receptor nicotinic alpha 5 subunit)
- chrnb1 (cholinergic receptor, nicotinic beta 1)
- chrnb3 (cholinergic receptor, nicotinic beta 3)
- chrna4 (cholinergic receptor, nicotinic alpha 4)
- chrnb4 (cholinergic receptor, nicotinic beta 4)
- chrne (cholinergic receptor, nicotinic epsilon)

GO term: acetylcholine-gated monoatomic cation-selective channel activity
Selectively enables the transmembrane transfer of a cation by a channel that opens upon binding acetylcholine.
Identifier: GO:0022848
Synonyms: acetylcholine-activated cation-selective channel activity; acetylcholine-gated cation channel activity; ionotropic acetylcholine receptor activity; nAChR; nicotinergic acetylcholine receptor activity; nicotinic acetylcholine-activated cation-selective channel activity
Parent terms: is a excitatory extracellular ligand-gated monoatomic ion channel activity; is a postsynaptic neurotransmitter receptor activity; is a ligand-gated monoatomic cation channel activity; is a transmitter-gated monoatomic ion channel activity involved in regulation of postsynaptic membrane potential
